# NFKBIL1

Organism: Homo sapiens
Source: miEAA, NPInter mature

microRNAs (24):
hsa-miR-16-1-3p, hsa-miR-485-3p, hsa-miR-15a-3p, hsa-miR-24-2-5p, hsa-miR-544b, hsa-miR-149-3p, hsa-miR-558, hsa-miR-532-3p, hsa-miR-1260a, hsa-miR-3065-3p, hsa-miR-1260b, hsa-miR-501-3p, hsa-miR-1200, hsa-miR-195-3p, hsa-miR-424-3p, hsa-miR-1228-3p, hsa-miR-1237-3p, hsa-miR-3197, hsa-miR-497-3p, hsa-miR-1184, hsa-miR-877-3p, hsa-miR-93-3p, hsa-miR-1236-3p, hsa-miR-15b-3p
